Gene set: RAB1A
Species: Homo sapiens
Database: Enrichr library BioPlex 2017
Set type: proteins that physically interact with the named protein or belong to its complex
Resource: http://bioplex.hms.harvard.edu/

Genes (10):
CHM GDI1 EEF1A2 GDI2 RAB2B RAB8A CHML RABGGTA RAB1B VPS13C
